# resistance to chemicals: decreased (streptomycin)

Organism: Saccharomyces cerevisiae S288C
Source: Saccharomyces Genome Database phenotype annotations

Genes whose perturbation gives this phenotype (378):
- ABM1: null, systematic mutation set PMID:20691087
- ACK1: null, systematic mutation set PMID:20691087
- ACL4 (Acl4p): null, systematic mutation set PMID:20691087
- ADE3: null, systematic mutation set PMID:20691087
- ADH5: null, systematic mutation set PMID:20691087
- ADH6: null, systematic mutation set PMID:20691087
- ADH7: null, systematic mutation set PMID:20691087
- AGE1: null, systematic mutation set PMID:20691087
- AIM29: null, systematic mutation set PMID:20691087
- AIM3: null, systematic mutation set PMID:20691087
- ALY2: null, systematic mutation set PMID:20691087
- AMA1: null, systematic mutation set PMID:20691087
- AMF1: null, systematic mutation set PMID:20691087
- ANT1: null, systematic mutation set PMID:20691087
- APD1: null, systematic mutation set PMID:20691087
- ARF1: null, systematic mutation set PMID:20691087
- ARO1: null, systematic mutation set PMID:20691087
- ARO2: null, systematic mutation set PMID:20691087
- ARP6: null, systematic mutation set PMID:20691087
- ARR2: null, systematic mutation set PMID:20691087
- ATG15 (triglyceride lipase ATG15): null, systematic mutation set PMID:20691087
- ATG17: null, systematic mutation set PMID:20691087
- ATG42: null, systematic mutation set PMID:20691087
- ATP11: null, systematic mutation set PMID:20691087
- ATP5: null, systematic mutation set PMID:20691087
- AVT1: null, systematic mutation set PMID:20691087
- BAG7: null, systematic mutation set PMID:20691087
- BDF1: null, systematic mutation set PMID:20691087
- BIO2 (biotin synthase): null, systematic mutation set PMID:20691087
- BIO3: null, systematic mutation set PMID:20691087
- BNI1: null, systematic mutation set PMID:20691087
- BOR1: null, systematic mutation set PMID:20691087
- BSC1: null, systematic mutation set PMID:20691087
- BSC6: null, systematic mutation set PMID:20691087
- BXI1: null, systematic mutation set PMID:20691087
- BZZ1: null, systematic mutation set PMID:20691087
- CAF120: null, systematic mutation set PMID:20691087
- CAJ1: null, systematic mutation set PMID:20691087
- CBF1: null, systematic mutation set PMID:20691087
- CCE1: null, systematic mutation set PMID:20691087
- CCZ1: null, systematic mutation set PMID:20691087
- CDC10: null, systematic mutation set PMID:20691087
- CFF1 (Cff1p): null, systematic mutation set PMID:20691087
- CIT1: null, systematic mutation set PMID:20691087
- CLA4: null, systematic mutation set PMID:20691087
- CMK2: null, systematic mutation set PMID:20691087
- COA6 (Coa6p): null, systematic mutation set PMID:20691087
- COT1: null, systematic mutation set PMID:20691087
- COX17: null, systematic mutation set PMID:20691087
- COX18: null, systematic mutation set PMID:20691087
- CPR1: null, systematic mutation set PMID:20691087
- CSF1: null, systematic mutation set PMID:20691087
- CST26: null, systematic mutation set PMID:20691087
- CTK1: null, systematic mutation set PMID:20691087
- CUE2: null, systematic mutation set PMID:20691087
- CWC15 (U2-type spliceosomal complex subunit CWC15): null, systematic mutation set PMID:20691087
- DAL81: null, systematic mutation set PMID:20691087
- DAN1: null, systematic mutation set PMID:20691087
- DAS1: null, systematic mutation set PMID:20691087
- DBF20: null, systematic mutation set PMID:20691087
- DFP2: null, systematic mutation set PMID:20691087
- DFP4: null, systematic mutation set PMID:20691087
- DIA3: null, systematic mutation set PMID:20691087
- DRS2: null, systematic mutation set PMID:20691087
- DTR1: null, systematic mutation set PMID:20691087
- DYN1: null, systematic mutation set PMID:20691087
- ECM13: null, systematic mutation set PMID:20691087
- ECM2: null, systematic mutation set PMID:20691087
- ECM27: null, systematic mutation set PMID:20691087
- ECM8: null, systematic mutation set PMID:20691087
- EFT1 (elongation factor 2): null, systematic mutation set PMID:20691087
- EHT1: null, systematic mutation set PMID:20691087
- ELM1: null, systematic mutation set PMID:20691087
- EMC10: null, classical genetics PMID:20691087; null, systematic mutation set PMID:20691087
- EMI2: null, systematic mutation set PMID:20691087
- EMP70: null, systematic mutation set PMID:20691087
- ENT4: null, systematic mutation set PMID:20691087
- ENV7 (putative serine/threonine protein kinase ENV7): null, systematic mutation set PMID:20691087
- ERG28: null, systematic mutation set PMID:20691087
- ERG4: null, systematic mutation set PMID:20691087
- ERV29: null, systematic mutation set PMID:20691087
- ESC8: null, systematic mutation set PMID:20691087
- ESL2: null, systematic mutation set PMID:20691087
- ETP1: null, systematic mutation set PMID:20691087
- FAA4 (long-chain fatty acid-CoA ligase FAA4): null, systematic mutation set PMID:20691087
- FAR1: null, systematic mutation set PMID:20691087
- FAT1: null, systematic mutation set PMID:20691087
- FBP26: null, systematic mutation set PMID:20691087
- FCY2: null, systematic mutation set PMID:20691087
- FDC1 (putative phenylacrylic acid decarboxylase FDC1): null, systematic mutation set PMID:20691087
- FEN2: null, systematic mutation set PMID:20691087
- FIG1: null, systematic mutation set PMID:20691087
- FIS1: null, systematic mutation set PMID:20691087
- FLO8: null, systematic mutation set PMID:20691087
- FMP30: null, systematic mutation set PMID:20691087
- FRK1: null, systematic mutation set PMID:20691087
- FUS1 (Fus1p): null, systematic mutation set PMID:20691087
- GAP1: null, systematic mutation set PMID:20691087
- GAT2: null, systematic mutation set PMID:20691087
- GCV3: null, systematic mutation set PMID:20691087
- GSH1: null, systematic mutation set PMID:20691087
- GSH2 (glutathione synthase): null, systematic mutation set PMID:20691087
- GUP1: null, systematic mutation set PMID:20691087
- HAP2: null, systematic mutation set PMID:20691087
- HCH1: null, systematic mutation set PMID:20691087
- HCM1: null, systematic mutation set PMID:20691087
- HCR1: null, systematic mutation set PMID:20691087
- HEK2 (Hek2p): null, systematic mutation set PMID:20691087
- HHT1: null, systematic mutation set PMID:20691087
- HIS1: null, systematic mutation set PMID:20691087
- HMG1: null, systematic mutation set PMID:20691087
- HNT1: null, systematic mutation set PMID:20691087
- HOS3: null, systematic mutation set PMID:20691087
- HPC2 (Hpc2p): null, systematic mutation set PMID:20691087
- HRK1: null, systematic mutation set PMID:20691087
- HSC82: null, systematic mutation set PMID:20691087
- HSP42 (heat shock protein HSP42): null, systematic mutation set PMID:20691087
- HUR1: null, systematic mutation set PMID:20691087
- HVG1: null, systematic mutation set PMID:20691087
- ICE2: null, systematic mutation set PMID:20691087
- ICT1: null, systematic mutation set PMID:20691087
- IES5: null, systematic mutation set PMID:20691087
- IMA1: null, systematic mutation set PMID:20691087
- IMP21 (Imp21p): null, systematic mutation set PMID:20691087
- INA17: null, systematic mutation set PMID:20691087
- INA22: null, systematic mutation set PMID:20691087
- IRC14: null, systematic mutation set PMID:20691087
- IRC22: null, systematic mutation set PMID:20691087
- IRC23 (Irc23p): null, systematic mutation set PMID:20691087
- IRC25: null, systematic mutation set PMID:20691087
- IRC5: null, systematic mutation set PMID:20691087
- IRC7: null, systematic mutation set PMID:20691087
- ISR1: null, systematic mutation set PMID:20691087
- IZH4 (Izh4p): null, systematic mutation set PMID:20691087
- KRE1: null, systematic mutation set PMID:20691087
- KSP1: null, systematic mutation set PMID:20691087
- LCB3 (sphinganine kinase LCB3): null, systematic mutation set PMID:20691087
- LDB16: null, systematic mutation set PMID:20691087
- LEU4: null, systematic mutation set PMID:20691087
- LHP1: null, systematic mutation set PMID:20691087
- LIH1: null, systematic mutation set PMID:20691087
- LOH1: null, systematic mutation set PMID:20691087
- LPP1: null, systematic mutation set PMID:20691087
- LSM1: null, systematic mutation set PMID:20691087
- LST7: null, systematic mutation set PMID:20691087
- LYS20: null, systematic mutation set PMID:20691087
- LYS21: null, systematic mutation set PMID:20691087
- MAL13: null, systematic mutation set PMID:20691087
- MCX1: null, systematic mutation set PMID:20691087
- MDM20: null, systematic mutation set PMID:20691087
- MEH1: null, systematic mutation set PMID:20691087
- MET1: null, systematic mutation set PMID:20691087
- MEU1: null, systematic mutation set PMID:20691087
- MF(ALPHA)2: null, systematic mutation set PMID:20691087
- MIC27: null, systematic mutation set PMID:20691087
- MID1: null, systematic mutation set PMID:20691087
- MLC2: null, systematic mutation set PMID:20691087
- MME1: null, systematic mutation set PMID:20691087
- MMS2: null, systematic mutation set PMID:20691087
- MNT3 (alpha-1,3-mannosyltransferase MNT3): null, systematic mutation set PMID:20691087
- MRC1: null, systematic mutation set PMID:20691087
- MRP35: null, systematic mutation set PMID:20691087
- MRP8: null, systematic mutation set PMID:20691087
- MRPL16 (mitochondrial 54S ribosomal protein uL16m MRPL16): null, systematic mutation set PMID:20691087
- MRT4: null, systematic mutation set PMID:20691087
- MRX18: null, systematic mutation set PMID:20691087
- MRX19: null, systematic mutation set PMID:20691087
- MRX7: null, systematic mutation set PMID:20691087
- MSB3: null, systematic mutation set PMID:20691087
- NAS6: null, systematic mutation set PMID:20691087
- NBP2: null, systematic mutation set PMID:20691087
- NEW1: null, systematic mutation set PMID:20691087
- NGG1: null, systematic mutation set PMID:20691087
- NGK1: null, systematic mutation set PMID:20691087
- NUC1: null, systematic mutation set PMID:20691087
- ODC1: null, systematic mutation set PMID:20691087
- OLA1: null, systematic mutation set PMID:20691087
- OM14: null, systematic mutation set PMID:20691087
- OPI3: null, systematic mutation set PMID:20691087
- OPI9: null, systematic mutation set PMID:20691087
- OPT2: null, systematic mutation set PMID:20691087
- ORA1: null, systematic mutation set PMID:20691087
- PAD1: null, systematic mutation set PMID:20691087
- PAM17: null, systematic mutation set PMID:20691087
- PAP2: null, systematic mutation set PMID:20691087
- PAU13: null, systematic mutation set PMID:20691087
- PBP4: null, systematic mutation set PMID:20691087
- PCL1: null, systematic mutation set PMID:20691087
- PCL8: null, systematic mutation set PMID:20691087
- PDB1: null, systematic mutation set PMID:20691087
- PDR1: null, systematic mutation set PMID:20691087
- PDR11: null, systematic mutation set PMID:20691087
- PEP8: null, systematic mutation set PMID:20691087
- PFD1: null, systematic mutation set PMID:20691087
- PHR1: null, systematic mutation set PMID:20691087
- PIC2: null, systematic mutation set PMID:20691087
- PML1: null, systematic mutation set PMID:20691087
- PMP3: null, systematic mutation set PMID:20691087
- PMS1: null, systematic mutation set PMID:20691087
- PNG1: null, systematic mutation set PMID:20691087
- POC4: null, systematic mutation set PMID:20691087
- POL32: null, systematic mutation set PMID:20691087
- POS5: null, systematic mutation set PMID:20691087
- POX1: null, systematic mutation set PMID:20691087
- PPH3: null, systematic mutation set PMID:20691087
- PRX1: null, systematic mutation set PMID:20691087
- PTH4: null, classical genetics PMID:33686140
- PUF2: null, systematic mutation set PMID:20691087
- PUF6 (Puf6p): null, systematic mutation set PMID:20691087
- PXP2: null, classical genetics PMID:20691087; null, systematic mutation set PMID:20691087
- PYC2: null, systematic mutation set PMID:20691087
- QCR6: null, systematic mutation set PMID:20691087
- QDR3: null, systematic mutation set PMID:20691087
- RAX1: null, systematic mutation set PMID:20691087
- RCE1 (CAAX prenyl protease): null, systematic mutation set PMID:20691087
- RCI37: null, systematic mutation set PMID:20691087
- RCN1: null, systematic mutation set PMID:20691087
- REG2: null, systematic mutation set PMID:20691087
- RFM1: null, systematic mutation set PMID:20691087
- RFS1: null, systematic mutation set PMID:20691087
- RPA12: null, systematic mutation set PMID:20691087
- RPA14: null, systematic mutation set PMID:20691087
- RPB9: null, systematic mutation set PMID:20691087
- RPD3: null, systematic mutation set PMID:20691087
- RPL12B: null, systematic mutation set PMID:20691087
- RPL13B: null, systematic mutation set PMID:20691087
- RPO41 (DNA-directed RNA polymerase): null, systematic mutation set PMID:20691087
- RPP1B: null, systematic mutation set PMID:20691087
- RPS0B: null, systematic mutation set PMID:20691087
- RPS10A: null, systematic mutation set PMID:20691087
- RPS11A (40S ribosomal protein uS17 RPS11A): null, systematic mutation set PMID:20691087
- RPS7A: null, systematic mutation set PMID:20691087
- RRG1: null, systematic mutation set PMID:20691087
- RRI1: null, systematic mutation set PMID:20691087
- RRM3: null, systematic mutation set PMID:20691087
- RSM25: null, systematic mutation set PMID:20691087
- RSN1 (Rsn1p): null, systematic mutation set PMID:20691087
- RTC4: null, systematic mutation set PMID:20691087
- RTS1: null, systematic mutation set PMID:20691087
- RVS161: null, systematic mutation set PMID:20691087
- RVS167: null, systematic mutation set PMID:20691087
- SAE3: null, systematic mutation set PMID:20691087
- SAT4: null, systematic mutation set PMID:20691087
- SDS24: null, systematic mutation set PMID:20691087
- SFG1: null, systematic mutation set PMID:20691087
- SGT2: null, systematic mutation set PMID:20691087
- SHS1: null, systematic mutation set PMID:20691087
- SIA1: null, systematic mutation set PMID:20691087
- SKI2: null, systematic mutation set PMID:20691087
- SKI7: null, systematic mutation set PMID:20691087
- SLA1: null, systematic mutation set PMID:20691087
- SLC1: null, systematic mutation set PMID:20691087
- SLG1: null, systematic mutation set PMID:20691087
- SLX1: null, systematic mutation set PMID:20691087
- SLX9: null, systematic mutation set PMID:20691087
- SLZ1: null, systematic mutation set PMID:20691087
- SNC1: null, systematic mutation set PMID:20691087
- SNF4: null, systematic mutation set PMID:20691087
- SNF8: null, systematic mutation set PMID:20691087
- SNO4: null, systematic mutation set PMID:20691087
- SNT309: null, systematic mutation set PMID:20691087
- SOH1: null, systematic mutation set PMID:20691087
- SPG5 (Spg5p): null, systematic mutation set PMID:20691087
- SPO75: null, systematic mutation set PMID:20691087
- SPR28: null, systematic mutation set PMID:20691087
- SPS22: null, systematic mutation set PMID:20691087
- SSB1: null, systematic mutation set PMID:20691087
- SSF2: null, systematic mutation set PMID:20691087
- SST2: null, systematic mutation set PMID:20691087
- SSZ1 (ribosome-associated complex protein SSZ1): null, systematic mutation set PMID:20691087
- STB3: null, systematic mutation set PMID:20691087
- STF1: null, systematic mutation set PMID:20691087
- SUL1: null, systematic mutation set PMID:20691087
- SUM1 (Sum1p): null, systematic mutation set PMID:20691087
- SWC5: null, systematic mutation set PMID:20691087
- SYS1: null, systematic mutation set PMID:20691087
- TBS1: null, systematic mutation set PMID:20691087
- TDA6: null, systematic mutation set PMID:20691087
- THI22: null, systematic mutation set PMID:20691087
- TIF2: null, systematic mutation set PMID:20691087
- TIP41 (Tip41p): null, systematic mutation set PMID:20691087
- TLG2: null, systematic mutation set PMID:20691087
- TMS1: null, systematic mutation set PMID:20691087
- TOF1: null, systematic mutation set PMID:20691087
- TPA1: null, systematic mutation set PMID:20691087
- TRK1: null, systematic mutation set PMID:20691087
- TRM7: null, systematic mutation set PMID:20691087
- TRP3: null, systematic mutation set PMID:20691087
- TRR2: null, systematic mutation set PMID:20691087
- TWF1: null, systematic mutation set PMID:20691087
- TYW3: null, systematic mutation set PMID:20691087
- UAF30: null, systematic mutation set PMID:20691087
- UBA4: null, systematic mutation set PMID:20691087
- UBC4: null, systematic mutation set PMID:20691087
- UBI4: null, systematic mutation set PMID:20691087
- UBP2: null, systematic mutation set PMID:20691087
- UBS1 (Ubs1p): null, systematic mutation set PMID:20691087
- UPA1: null, systematic mutation set PMID:20691087
- URA5: null, systematic mutation set PMID:20691087
- URA8: null, systematic mutation set PMID:20691087
- USV1: null, systematic mutation set PMID:20691087
- VAB2: null, systematic mutation set PMID:20691087
- VID28: null, systematic mutation set PMID:20691087
- VMA10: null, systematic mutation set PMID:20691087
- VMA11: null, systematic mutation set PMID:20691087
- VMA7: null, systematic mutation set PMID:20691087
- VPS1 (dynamin-like GTPase VPS1): null, systematic mutation set PMID:20691087
- VPS21: null, systematic mutation set PMID:20691087
- VPS3: null, systematic mutation set PMID:20691087
- VPS35: null, systematic mutation set PMID:20691087
- VPS53: null, systematic mutation set PMID:20691087
- VPS64: null, systematic mutation set PMID:20691087
- VPS65: null, systematic mutation set PMID:20691087
- VTC4: null, systematic mutation set PMID:20691087
- VTS1 (Vts1p): null, systematic mutation set PMID:20691087
- WHI2 (Whi2p): null, systematic mutation set PMID:20691087
- YAR030C: null, systematic mutation set PMID:20691087
- YAR1: null, systematic mutation set PMID:20691087
- YBR071W: null, systematic mutation set PMID:20691087
- YBR144C: null, systematic mutation set PMID:20691087
- YBR209W: null, systematic mutation set PMID:20691087
- YBR220C: null, systematic mutation set PMID:20691087
- YBR224W: null, systematic mutation set PMID:20691087
- YBR226C: null, systematic mutation set PMID:20691087
- YBR287W: null, systematic mutation set PMID:20691087
- YBT1 (bile acid-transporting ATPase YBT1): null, systematic mutation set PMID:20691087
- YDL118W: null, systematic mutation set PMID:20691087
- YDL129W: null, systematic mutation set PMID:20691087
- YDR455C: null, systematic mutation set PMID:20691087
- YEL008W: null, systematic mutation set PMID:20691087
- YER091C-A: null, systematic mutation set PMID:20691087
- YER097W: null, systematic mutation set PMID:20691087
- YER152C: null, systematic mutation set PMID:20691087
- YER188W (uncharacterized protein): null, systematic mutation set PMID:20691087
- YFL040W: null, systematic mutation set PMID:20691087
- YGL072C: null, systematic mutation set PMID:20691087
- YGL214W: null, systematic mutation set PMID:20691087
- YGR064W: null, systematic mutation set PMID:20691087
- YGR130C: null, systematic mutation set PMID:20691087
- YGR259C: null, systematic mutation set PMID:20691087
- YGR266W: null, systematic mutation set PMID:20691087
- YHL041W: null, systematic mutation set PMID:20691087
- YHL042W: null, systematic mutation set PMID:20691087
- YHR140W: null, systematic mutation set PMID:20691087
- YJL027C: null, systematic mutation set PMID:20691087
- YJL215C: null, systematic mutation set PMID:20691087
- YJR124C: null, systematic mutation set PMID:20691087
- YKL030W: null, systematic mutation set PMID:20691087
- YKL131W: null, systematic mutation set PMID:20691087
- YKL162C: null, systematic mutation set PMID:20691087
- YKL202W: null, systematic mutation set PMID:20691087
- YKR033C: null, systematic mutation set PMID:20691087
- YLL020C: null, systematic mutation set PMID:20691087
- YLR031W: null, systematic mutation set PMID:20691087
- YLR358C: null, systematic mutation set PMID:20691087
- YLR444C: null, systematic mutation set PMID:20691087
- YMC2: null, systematic mutation set PMID:20691087
- YMR316C-B: null, systematic mutation set PMID:20691087
- YNL058C: null, systematic mutation set PMID:20691087
- YNL184C: null, systematic mutation set PMID:20691087
- YNL208W: null, systematic mutation set PMID:20691087
- YNL266W: null, systematic mutation set PMID:20691087
- YNL296W: null, systematic mutation set PMID:20691087
- YNR014W: null, systematic mutation set PMID:20691087
- YOL035C: null, systematic mutation set PMID:20691087
- YOL046C: null, systematic mutation set PMID:20691087
- YOL163W: null, systematic mutation set PMID:20691087
- YOP1: null, systematic mutation set PMID:20691087
- YOR314W: null, systematic mutation set PMID:20691087
- YOS9: null, systematic mutation set PMID:20691087
- YPK1: null, systematic mutation set PMID:20691087
- YPK9: null, systematic mutation set PMID:20691087
- YPL216W: null, systematic mutation set PMID:20691087
- YPR127W: null, systematic mutation set PMID:20691087
- YPR148C: null, systematic mutation set PMID:20691087
- YRO2: null, systematic mutation set PMID:20691087
- ZEO1: null, systematic mutation set PMID:20691087
- ZUO1: null, systematic mutation set PMID:20691087

Parent terms: is a resistance to chemicals: decreased
